Organism: Mus musculus
Source: CellMarker 2.0
Tissue: limb
Condition: normal

Marker genes (7):
- Col2a1 (collagen, type II, alpha 1): experiment (PMID 34903763)
- Col3a1 (collagen, type III, alpha 1): experiment (PMID 34903763)
- Lum (lumican): experiment (PMID 34903763)
- Prrx1 (paired related homeobox 1): experiment (PMID 34903763)
- Prrx2 (paired related homeobox 2): experiment (PMID 34903763)
- Sox9 (SRY (sex determining region Y)-box 9): experiment (PMID 34903763)
- Twist1 (twist basic helix-loop-helix transcription factor 1): experiment (PMID 34903763)

Cell type: Mesenchymal cell, limb
Cell Ontology: CL:0008019
Papers: Cell-specific alterations in Pitx32 regulatory landscape activation caused by the loss of a single enhancer. Nature communications 2021 (PMID 34903763)
